regulation of programmed cell death
Rattus norvegicus, Gene Ontology annotations

Any process that modulates the frequency, rate or extent of programmed cell death, cell death resulting from activation of endogenous cellular processes.

Identifier: GO:0043067
Parent terms: is a regulation of cellular process
Regulates: regulates programmed cell death
Child terms with annotated genes: regulation of apoptotic process (1681); positive regulation of programmed cell death (727); negative regulation of programmed cell death (1106); regulation of retinal cell programmed cell death (7); regulation of programmed necrotic cell death (43); regulation of ferroptosis (34); regulation of hydrogen peroxide-mediated programmed cell death (25); regulation of autophagic cell death (5); regulation of cornification (1)
Aspect: biological process
Further genes annotated only to more specific terms: 1729
Evidence codes: IEA electronic annotation; IMP mutant phenotype; ISO sequence orthology

Genes annotated directly (9):
- Cxcr4 (C-X-C motif chemokine receptor 4): involved in, IMP PMID:14550764
- Acer3 (alkaline ceramidase 3): involved in, IEA; ISO
- Cntf (ciliary neurotrophic factor): involved in, IEA
- Tigar (TP53 induced glycolysis regulatory phosphatase): involved in, IEA
- Slc7a11 (solute carrier family 7 member 11): involved in, IEA
- Ccl3 (C-C motif chemokine ligand 3): involved in, IMP PMID:19497618
- Zdhhc17 (zDHHC palmitoyltransferase 17): involved in, ISO
- Ccl5 (C-C motif chemokine ligand 5): involved in, IMP PMID:19497618
- Casp6 (caspase 6): involved in, ISO

Genes annotated directly: acts upstream of or within, ISO (6):
Ywhaz, Bcl2, Pax2, Map3k5, Cryab, Ing1
